GO term: cardiac muscle cell myoblast differentiation
Species: Homo sapiens
Database: Gene Ontology annotations
Description: The process in which a relatively unspecialized cell acquires specialized features of a cardiac myoblast. A cardiac myoblast is a precursor cell that has been committed to a cardiac muscle cell fate but retains the ability to divide and proliferate throughout life.
Identifier: GO:0060379
Synonyms: myocardial precursor cell differentiation
Parent terms: is a cardioblast differentiation; is a myoblast differentiation
Aspect: biological process
Evidence codes: IDA direct assay; IEA electronic annotation; IGI genetic interaction; ISS sequence or structural similarity

Genes annotated directly (9):
- GREM1 (gremlin 1, DAN family BMP antagonist): involved in, IEA
- MYOCD (myocardin): involved in, IDA PMID:15907818
- NOTCH1 (notch receptor 1): involved in, ISS; IEA
- NRG1 (neuregulin 1): involved in, IDA PMID:17336907
- RBPJ (recombination signal binding protein for immunoglobulin kappa J region): involved in, ISS; IEA
- REST (RE1 silencing transcription factor): involved in, ISS; IEA
- SRF (serum response factor): involved in, IGI with UniProtKB:Q9JM73 PMID:19783823; IEA
- TBX2 (T-box transcription factor 2): involved in, IEA
- TBXT (T-box transcription factor T): involved in, IDA PMID:21632880
